# GOBP_CELLULAR_RESPONSE_TO_ESTROGEN_STIMULUS

Organism: Mus musculus
Source: MSigDB 2026.2.Mm, GO biological process

cellular response to estrogen stimulus

Members (47):
Ar Arid5a Bcas3 Cdk12 Cldn18 Crhbp Esr1 Mdm2 Mir125a Mir125b-1 Mir126a Mir142 Mir143 Mir145a Mir146 Mir148a Mir18 Mir195a Mir206 Mir207 Mir223 Mir297-1 Mir451a Mir466 Mir466b-1
Mir466b-2 Mir466b-3 Mir466b-8 Mir466c-1 Mir466e Mir466p Mir486 Mir493 Mir574 Mir672 Mir708 Mirlet7e Naip1 Naip2 Naip6 Ocstamp Pelp1 Rara Sfr1 Sfrp1 Trim24 Wbp2

Exact source: GO:0071391
